Disease: syndromic intellectual disability
Species: Danio rerio
Database: Alliance of Genome Resources disease annotations
Description: An intellectual disability that is characterized by the presence of associated medical and behavioral sign and symptoms.
Identifier: DOID:0050888
Parent terms: is a intellectual disability
Child terms with annotated genes: syndromic X-linked intellectual disability (81); Pan-Chung-Bellen syndrome (1); Fliedner-Zweier syndrome (2); desmosterolosis (1); Ferguson-Bonni neurodevelopmental syndrome (1); neurodevelopmental disorder with midbrain and hindbrain malformations (2); developmental delay and seizures with or without movement abnormalities (1); intellectual developmental disorder with ocular anomalies and distinctive facial features (3); intellectual disability-severe speech delay-mild dysmorphism syndrome (2); Pitt-Hopkins-like syndrome 2 (2); mega-corpus-callosum syndrome with cerebellar hypoplasia and cortical malformations (2); Kaufman oculocerebrofacial syndrome (1); Bosch-Boonstra-Schaaf optic atrophy syndrome (2); Tatton-Brown-Rahman syndrome (2); Martsolf Syndrome (1)
Evidence codes: IEA electronic annotation; TAS traceable author statement

Associated genes (44):
- ep400 (E1A binding protein p400): implicated via orthology, IEA based on dom (Dme)
- gabbr2 (gamma-aminobutyric acid type B receptor subunit 2): implicated via orthology, IEA based on GABBR2 (Hsa)
- ykt6 (YKT6 v-SNARE homolog (S. cerevisiae)): implicated via orthology, IEA based on Ykt6 (Dme)
- fryl (FRY like transcription coactivator): implicated via orthology, IEA based on fry (Dme)
- gtpbp2b (GTP binding protein 2b): implicated via orthology, IEA based on Gtpbp2 (Dme)
- agap3 (ArfGAP with GTPase domain, ankyrin repeat and PH domain 3): implicated via orthology, IEA based on CenG1A (Dme)
- dyrk1b (dual specificity tyrosine phosphorylation regulated kinase 1B): implicated via orthology, IEA based on mnb (Dme)
- upf1 (UPF1 RNA helicase and ATPase): implicated via orthology, IEA based on Upf1 (Dme)
- mrtfab (myocardin related transcription factor Ab): implicated via orthology, IEA based on Mrtf (Dme)
- tmem208 (transmembrane protein 208): implicated via orthology, IEA based on TMEM208 (Hsa), Tmem208 (Dme)
- ube2b (ubiquitin-conjugating enzyme E2B (RAD6 homolog)): implicated via orthology, IEA based on Ubc6 (Dme)
- cc2d1b (coiled-coil and C2 domain containing 1B): implicated via orthology, IEA based on l(2)gd1 (Dme)
- mrtfaa (myocardin related transcription factor Aa): implicated via orthology, IEA based on Mrtf (Dme)
- agap2 (ArfGAP with GTPase domain, ankyrin repeat and PH domain 2): implicated via orthology, IEA based on CenG1A (Dme)
- agap1 (ArfGAP with GTPase domain, ankyrin repeat and PH domain 1): implicated via orthology, IEA based on CenG1A (Dme)
- ezh2 (enhancer of zeste 2 polycomb repressive complex 2 subunit): implicated via orthology, IEA based on E(z) (Dme)
- trappc6b (trafficking protein particle complex subunit 6B): implicated, TAS PMID:28626029
- auts2a (activator of transcription and developmental regulator AUTS2 a): implicated, TAS PMID:23332918
- psmd11a (proteasome 26S subunit, non-ATPase 11a): implicated via orthology, IEA based on Rpn6 (Dme)
- mrtfbb (myocardin related transcription factor Bb): implicated via orthology, IEA based on MRTFB (Hsa)
- mrtfba (myocardin related transcription factor Ba): implicated via orthology, IEA based on MRTFB (Hsa)
- dot1l (DOT1 like histone lysine methyltransferase): implicated via orthology, IEA based on DOT1L (Hsa), gpp (Dme)
- srcap (Snf2-related CREBBP activator protein): implicated via orthology, IEA based on dom (Dme)
- gabarapa (GABA type A receptor-associated protein a): implicated via orthology, IEA based on Atg8a (Dme)
- ube2a (ubiquitin-conjugating enzyme E2A (RAD6 homolog)): implicated via orthology, IEA based on Ubc6 (Dme)
- fryb (FRY microtubule binding protein b): implicated via orthology, IEA based on fry (Dme)
- kdm5a (lysine demethylase 5A): implicated via orthology, IEA based on Kdm5 (Dme)
- psmd11b (proteasome 26S subunit, non-ATPase 11b): implicated via orthology, IEA based on Rpn6 (Dme)
- kdm5bb (lysine demethylase 5Bb): implicated via orthology, IEA based on Kdm5 (Dme)
- frya (FRY microtubule binding protein a): implicated via orthology, IEA based on fry (Dme)
- kdm5ba (lysine demethylase 5Ba): implicated via orthology, IEA based on Kdm5 (Dme)
- ophn1 (oligophrenin 1): implicated via orthology, IEA based on Ophn1 (Mmu)
- prpf19 (pre-mRNA processing factor 19): implicated via orthology, IEA based on PRPF19 (Hsa), Prp19 (Dme)
- nsun6 (NOP2/Sun RNA methyltransferase 6): implicated via orthology, IEA based on Nsun6 (Dme)
- ube2al (ubiquitin conjugating enzyme E2 A, like): implicated via orthology, IEA based on Ubc6 (Dme)
- brpf1 (bromodomain and PHD finger containing, 1): implicated via orthology, IEA based on Brpf1 (Mmu)
- pdzd8 (PDZ domain containing 8): implicated via orthology, IEA based on Pdzd8 (Dme)
- trappc4 (trafficking protein particle complex subunit 4): implicated via orthology, IEA based on TRS23 (Sce)
- gtpbp2a (GTP binding protein 2a): implicated via orthology, IEA based on Gtpbp2 (Dme)
- myocd (myocardin): implicated via orthology, IEA based on Mrtf (Dme)
- dyrk1ab (dual-specificity tyrosine-(Y)-phosphorylation regulated kinase 1A, b): implicated via orthology, IEA based on mnb (Dme)
- si:dkeyp-69b9.3 (si:dkeyp-69b9.3): implicated via orthology, IEA based on Mrtf (Dme)
- cc2d1a (coiled-coil and C2 domain containing 1A): implicated via orthology, IEA based on l(2)gd1 (Dme)
- dyrk1aa (dual-specificity tyrosine-(Y)-phosphorylation regulated kinase 1A, a): implicated via orthology, IEA based on mnb (Dme)

Further genes annotated to more specific terms (97):
nono, scaf4b, mtss2b, hdac8, prpsap2, kdm7aa, rab39bb, dnmt3aa, nr2f1a, aff2, zc4h2, ube3b, arxb, phf6, med12, fgd1, eif2s3, zfx, nkap, arhgef2a, upf3b, fgd4a, foxp1b, slc9a7, clcn4,
ap1s2, slc9a6a, mtss1la, caskb, mecp2, caska, pqbp1, pitx2, phf2, prpsap1, ddx3xb, glra2, rab39ba, mast1a, rbmx, atrx, slc9a6b, fam50a, zdhhc9, nrxn1b, csnk1da, gria3b, arhgap42a, kdm7ab, rpl10,
hnrnph1, arhgap10, rab3gap2, nrxn1a, igbp1, gria3a, las1l, cnksr2a, cnksr2b, thoc2, dhcr24, stag2b, hnrnph1l, dhdds, prps1a, nr2f1b, wnk3, kdm5c, mtss1, fgd, zgc:162858, fgd4b, iqsec2b, phf8, foxp1a,
ddx3xa, huwe1, pola1, prps1b, mast1b, csnk1db, hsd17b10, atp6ap2, csnk1e, cul4b, taf1, scaf4a, rlim, dnmt3ab, arxa, stag2a, hs6st2, usp9, sms, csnk1a1, anapc7, arhgef2b
